Organism: Homo sapiens
Source: CellMarker 2.0
Tissue: Stomach
Condition: Gastric Adenocarcinoma

Marker genes (9):
- CD3D (CD3 delta subunit of T-cell receptor complex): experiment (PMID 33398161)
- CD3E (CD3 epsilon subunit of T-cell receptor complex): experiment (PMID 33398161)
- CD8A (CD8 subunit alpha): experiment (PMID 33398161)
- CD8B (CD8 subunit beta): experiment (PMID 33398161)
- GZMA (granzyme A): experiment (PMID 33398161)
- GZMB (granzyme B): experiment (PMID 33398161)
- GZMK (granzyme K): experiment (PMID 33398161)
- IFNG (interferon gamma): experiment (PMID 33398161)
- PTPRC (protein tyrosine phosphatase receptor type C): experiment (PMID 33398161)

Cell type: CD8+ T cell, Stomach, Gastric Adenocarcinoma
Cell Ontology: CL:0000625
Papers: Single-cell dissection of intratumoral heterogeneity and lineage diversity in metastatic gastric adenocarcinoma. Nature medicine 2021 (PMID 33398161)
